Organism: Xenopus laevis
Source: Alliance of Genome Resources disease annotations
Evidence codes: IEA electronic annotation

Associated genes (2):
- rpgrip1.L (RPGR interacting protein 1 L homeolog): implicated via orthology, IEA based on RPGRIP1 (Hsa)
- rpgrip1.S (RPGR interacting protein 1 S homeolog): implicated via orthology, IEA based on RPGRIP1 (Hsa)

Disease: cone-rod dystrophy 13
A cone-rod dystrophy that has material basis in mutation in the RPGRIP1 gene on chromosome 14q11.2.
Identifier: DOID:0111016
Synonyms: cone-rod dystrophy 4; CORD13
Parent terms: is a cone-rod dystrophy; is a retinitis pigmentosa
